Kinase: EGFR (epidermal growth factor receptor)
Organism: Homo sapiens
Source: KEA3, PhosphoSitePlus 2021 library
Content: substrates from PhosphoSitePlus

Substrates (44):
ABCA1, AGO2, ANXA1, ASAP3, ATM, BECN1, CCDC50, CCDC88A, CCDC88C, CTNNB1, EGFR, EPB41, EZR, GAB1, GPRC5A, GSTP1, HDAC6, HIP1, IKBKE, KCND3, KCNJ4, KCNN1, LRRK1, LYN, NIBAN2,
PCNA, PDP1, PFKP, PKM, PLCG1, PLD2, PPARD, PPP2CA, PTK2, PTPN1, RGS16, SCD, SHC1, SHC3, SOX2, SQSTM1, TLR3, USP8, VAV2
